Trichoderma arundinaceum: curated Gene Ontology annotations
Source: UniProt-GOA
Evidence codes: EXP inferred from experiment

trichodiene synthase activity (molecular function, GO:0045482)
- TRI5 (Trichodiene synthase): enables, EXP PMID:21642405
